GO term: positive regulation of mesenchymal stem cell differentiation
Species: Canis lupus familiaris
Database: Gene Ontology annotations
Description: Any process that activates or increases the frequency, rate or extent of mesenchymal stem cell differentiation.
Identifier: GO:2000741
Parent terms: is a positive regulation of stem cell differentiation; is a regulation of mesenchymal stem cell differentiation
Regulates: positively regulates mesenchymal stem cell differentiation
Aspect: biological process
Evidence codes: IEA electronic annotation; ISS sequence or structural similarity

Genes annotated directly (3):
- SOX9 (SRY-box transcription factor 9): involved in, ISS
- LTBP3 (latent transforming growth factor beta binding protein 3): involved in, IEA
- NR6A1 (nuclear receptor subfamily 6 group A member 1): involved in, IEA
